abnormal gonadal fat pad morphology
Mus musculus, Mouse Genome Informatics, Mammalian Phenotype annotations of single-gene genotypes

any structural anomaly of the encapsulated adipose tissue associated with the ovaries or testes

Identifier: MP:0005335
Synonyms: abnormal gonadal fat depot morphology; abnormal perigonadal fat pad morphology
Parent terms: is a abnormal abdominal fat pad morphology
Child terms with annotated genes: decreased gonadal fat pad weight (41); increased gonadal fat pad weight (30)

Genes whose perturbation gives this phenotype (11):
- Cav1 (caveolin 1, caveolae protein): Cav1<tm1Mls>/Cav1<tm1Mls> PMID:11739396
- Ccl2 (C-C motif chemokine ligand 2): Ccl2<tm1Rol>/Ccl2<tm1Rol> PMID:17473219
- Cebpa (CCAAT/enhancer binding protein alpha): Cebpa<tm2Nerl>/Cebpa<tm2Nerl> PMID:11672531; Cebpa<tm4Nerl>/Cebpa<tm4Nerl> PMID:11672531
- Cidec (cell death-inducing DFFA-like effector c): Cidec<tm1Pli>/Cidec<tm1Pli> PMID:18682832
- Klf3 (Kruppel-like transcription factor 3 (basic)): Klf3<tm1Merc>/Klf3<tm1Merc> PMID:18391014
- Lep (leptin): Lep<m1Yst>/Lep<m1Yst> PMID:21151569
- Lpin2 (lipin 2): Lpin2<tm1Reue>/Lpin2<+> PMID:22908270
- Mpzl3 (myelin protein zero-like 3): Mpzl3<tm1(KOMP)Mbp>/Mpzl3<tm1(KOMP)Mbp> PMID:24531688
- Ppard (peroxisome proliferator activator receptor delta): Ppard<tm1Jps>/Ppard<tm1Jps> PMID:10866668
- Pparg (peroxisome proliferator activated receptor gamma): Pparg<tm1Mae>/Pparg<+> PMID:15254591
- Tnn (tenascin N): Tnn<tm1b(KOMP)Wtsi>/Tnn<tm1b(KOMP)Wtsi> PMID:33552067

Further genes annotated to more specific terms (67):
a, Adipor2, Aida, Akr1b7, Alkal2, Angptl3, Aqp7, Arrdc3, Asah1, Asap1, Atxn2, Bag3, Bscl2, C1qtnf1, Cebpb, Chrm3, Csf2, Cspg4, Cyp19a1, Cyth3, Ehd2, Eif4ebp1, Esr1, Fgf21, Fto,
G0s2, Gcgr, Gfra2, Gpam, Gpr12, Il1r1, Insig1, Lepr, Leprot, Mapk8, Mbd5, Mfap2, Mmp19, Ncor1, Npy1r, Oma1, Pde3b, Pgf, Phf2, Plvap, Pnpla2, Pnrc2, Pomc, Pon3, Ppara,
Ppargc1b, Prcp, Pyy, Rbl1, Rbm38, Rmi1, Rxfp4, Samd4, Selenom, Sh3pxd2b, Sik3, Slc2a4, Slc30a5, Sprtn, Tlr2, Tmem18, Wdr13
